Organism: Xenopus tropicalis
Source: Gene Ontology annotations
Aspect: biological process
Evidence codes: IBA biological aspect of ancestor; IEA electronic annotation

Genes annotated directly (2):
- hspd1 (heat shock protein family D (Hsp60) member 1): involved in, IBA
- mavs (mitochondrial antiviral signaling protein): acts upstream of or within, IEA

GO term: positive regulation of interferon-alpha production
Any process that activates or increases the frequency, rate, or extent of interferon-alpha production.
Identifier: GO:0032727
Synonyms: up regulation of interferon-alpha production; up-regulation of interferon-alpha production; upregulation of interferon-alpha production
Parent terms: is a positive regulation of type I interferon production; is a regulation of interferon-alpha production
Regulates: positively regulates interferon-alpha production
